Structure: P9.a
Species: Caenorhabditis elegans
Database: Alliance of Genome Resources curated wild-type expression
Description: descendent cell of P9, anterior
Identifier: WBbt:0006885
Parent terms: is a post-embryonic cell

Genes expressed here (5):
- cki-1 (Cyclin-dependent kinase inhibitor 1): (Nematoda Life Stage, in situ reporter) PMID:9716524
- mab-5 (Homeobox protein mab-5): (Nematoda Life Stage, immunohistochemistry) PMID:8103754
- ceh-6 (Homeobox protein ceh-6): (Nematoda Life Stage, immunohistochemistry) PMID:11171402
- nlp-26 (Neuropeptide-Like Protein): (L3 larva Ce, in situ reporter) PMID:32439759; (L2 larva Ce, in situ reporter) PMID:32439759
- ref-2 (Zinc finger transcription factor ref-2): (Nematoda Life Stage, immunohistochemistry) PMID:12091304
